ferrous iron transmembrane transporter activity
Canis lupus familiaris, Gene Ontology annotations

Enables the transfer of ferrous iron (Fe(II) or Fe2+) ions from one side of a membrane to the other.

Identifier: GO:0015093
Parent terms: is a iron ion transmembrane transporter activity
Aspect: molecular function
Evidence codes: IBA biological aspect of ancestor; IEA electronic annotation

Genes annotated directly (4):
- SLC11A2 (solute carrier family 11 member 2): enables, IBA; IEA
- A0A8I3PXB4: enables, IEA
- SLC25A37 (solute carrier family 25 member 37): enables, IEA
- SLC25A28 (solute carrier family 25 member 28): enables, IBA; IEA
